Organism: Mus musculus
Source: miEAA, miRWalk GO mature

microRNAs (6):
mmu-miR-190a-5p, mmu-miR-223-3p, mmu-miR-24-3p, mmu-miR-30e-5p, mmu-miR-324-3p, mmu-miR-451a

microRNA set: GO0030285 integral to synaptic vesicle membrane
